Disease: vulva cancer
Species: Saccharomyces cerevisiae S288C
Database: Alliance of Genome Resources disease annotations
Description: A female reproductive organ cancer that is located in the vulva.
Identifier: DOID:1245
Synonyms: cancer of the vulva; cancer of vulva; Ca vulva; malignant neoplasm of vulva; malignant tumor of vulva; malignant vulvar tumor
Parent terms: is a female reproductive organ cancer; is a Vulvar Neoplasms
Child terms with annotated genes: vulva carcinoma (1)
Evidence codes: IEA electronic annotation

Associated genes (1):
- SCH9 (serine/threonine protein kinase SCH9): marker via orthology, IEA based on AKT1 (Hsa)

Further genes annotated to more specific terms (1):
MIH1
